GO term: establishment of mitochondrion localization
Species: Bos taurus
Database: Gene Ontology annotations
Description: The directed movement of the mitochondrion to a specific location.
Identifier: GO:0051654
Synonyms: establishment of mitochondria localization; establishment of mitochondrion localisation; mitochondria positioning; mitochondrial migration; mitochondrion positioning
Parent terms: is a mitochondrion localization; is a establishment of organelle localization
Child terms with annotated genes: establishment of mitochondrion localization, microtubule-mediated (13); mitocytosis (2)
Aspect: biological process
Evidence codes: IEA electronic annotation

Genes annotated directly (1):
- MARK1 (microtubule affinity regulating kinase 1): involved in, IEA

Further genes annotated to more specific terms (15):
PKD1, RHOT1, MGARP, HIF1A, HDAC6, NEFL, KIF5A, ACTR10, HSBP1, KIF5B, EPCIP, RHOT2, SPAST, ARMCX3, KIFBP
